glaucoma
Homo sapiens, Harmonizome dataset DISEASES Experimental Gene-Disease Association Evidence Scores

An ocular disease, occurring in many forms, having as its primary characteristics an unstable or a sustained increase in the intraocular pressure which the eye cannot withstand without damage to its structure or impairment of its function. The consequences of the increased pressure may be manifested in a variety of symptoms, depending upon type and severity, such as excavation of the optic disk, hardness of the eyeball, corneal anesthesia, reduced visual acuity, seeing of colored halos around lights, disturbed dark adaptation, visual field defects, and headaches. (Dictionary of Visual Science, 4th ed). Increased pressure in the eyeball due to obstruction of the outflow of aqueous humor. (Experimental Factor Ontology, EFO_0000516)

Set type: disease
Association: gene-disease associations by integrating evidence from experimental studies
Measurement: genetic association by data aggregation from genome-wide association and other genetic association studies

Genes (27):
TGFBR3 LOXL1 ATOH7 CDKN2B MTAP CARD10 PLEKHA7 SIX1 CAV1 COL11A1 ZFPM2 SRBD1 GAS7 CHEK2 FOXO1 DCLK1 TMCO1 BCAS3 COL5A1 RERE TXNRD2 ARID3A NCKAP5 STOML1 TBC1D21
AMY1A ELOVL5
